Endoderm
Homo sapiens, Enrichr library Jensen TISSUES

Set type: genes or proteins expressed in a tissue or cell type
Resource: http://tissues.jensenlab.org/

Genes (90):
SMAD2, GATA5, HOXA3, NKX2-1, PAX9, WNT11, B4DKV0, FGF4, FOXM1, FOXN1, LIF, SOX17, AFP, FOXF1, CDC42SE1, HNF4A, NANOG, WNT3A, DKK1, NES, FOXA1, FGF8, CTNNB1, CER1, MIXL1,
HOXB1, CRIPTO, PAX1, TTR, CDX2, FOXH1, ISL1, SOX1, CHRD, NKX2-2, FOXA2, SOX7, DPPA3, MNX1, SFTPC, WNT2, SHH, HLCS, INS, GCG, ACVR1B, BMP2, WNT3, CXCR4, PTF1A,
BMP4, QRSL1, CDH1, TBX2, ONECUT1, GCM2, GATA4, PAX4, TGFB1, FGF3, GATA6, LEFTY2, ALB, HHEX, NKX6-1, HNF1B, PIM3, OTX2, CDX1, NOG, FOXA3, HSA-MIR-302A-5P, NOTCH1, NKX2-5, KDR,
PDX1, NID1, FGF2, NKX6-2, TBX1, FOXD3, HNF1A, NEUROG3, NAT9, FOXI2, FGF10, LEFTY1, NEUROD1, EOMES, BARX1
